# Found pathways associated to breast cancer

Organism: Homo sapiens
Source: Enrichr library Enrichr Users Contributed Lists 2020
Set type: gene lists contributed by users
Resource: https://maayanlab.cloud/Enrichr

Genes (31):
- ABLIM3 (actin binding LIM protein family member 3)
- ADGRF1 (adhesion G protein-coupled receptor F1)
- AGRP (agouti related neuropeptide)
- AMOTL2 (angiomotin like 2)
- ANKS6 (ankyrin repeat and sterile alpha motif domain containing 6)
- BRINP2 (BMP/retinoic acid inducible neural specific 2)
- CACNA2D3 (calcium voltage-gated channel auxiliary subunit alpha2delta 3)
- CHL1 (cell adhesion molecule L1 like)
- COL7A1 (collagen type VII alpha 1 chain)
- ESPN (espin)
- FOXM1 (forkhead box M1)
- KLHL25 (kelch like family member 25)
- L3MBTL4 (L3MBTL histone methyl-lysine binding protein 4)
- LIPE (lipase E, hormone sensitive type)
- MEIOB (meiosis specific with OB-fold)
- MITF (melanocyte inducing transcription factor)
- MRPL43 (mitochondrial ribosomal protein L43)
- NRDE2 (NRDE-2, necessary for RNA interference, domain containing)
- PRDM15 (PR/SET domain 15)
- PREX2 (phosphatidylinositol-3,4,5-trisphosphate dependent Rac exchange factor 2)
- RAB3GAP2 (RAB3 GTPase activating non-catalytic protein subunit 2)
- RAD9B (RAD9 checkpoint clamp component B)
- SARM1 (sterile alpha and TIR motif containing 1)
- SEC24D (SEC24 homolog D, COPII component)
- SFSWAP (splicing factor SWAP)
- SGCE (sarcoglycan epsilon)
- SLC44A3 (solute carrier family 44 member 3)
- SLCO2A1 (solute carrier organic anion transporter family member 2A1)
- SMG1 (SMG1 nonsense mediated mRNA decay associated PI3K related kinase)
- SNRK (SNF related kinase)
- TSHZ2 (teashirt zinc finger homeobox 2)
